Organism: Homo sapiens
Source: Harmonizome dataset DISEASES Text-mining Gene-Disease Association Evidence Scores
Set type: disease
Association: gene-disease associations from automated text-mining of biomedical literature
Measurement: association by text-mining

Genes (8):
- TBP (TATA-box binding protein)
- ADA (adenosine deaminase)
- ALB (albumin)
- TADA1 (transcriptional adaptor 1)
- ALAS1 (5'-aminolevulinate synthase 1)
- IL2RA (interleukin 2 receptor subunit alpha)
- CRP (C-reactive protein)
- FBXL20 (F-box and leucine rich repeat protein 20)

Set: tuberculous peritonitis
A gastrointestinal tuberculosis that results_in inflammation located_in peritoneum, which results in formation of tubercles. The infection has_symptom abdominal discomfort, has_symptom pain, has_symptom distention from gas or fluid, has_symptom digestive disturbances and has_symptom emaciation. (Human Disease Ontology, DOID_9801)
